# Brain expression cluster 47: Endothelial cells - Vasculature

Organism: Homo sapiens
Source: Human Protein Atlas

Genes (221):
A2M, ABCB1, ABCG2, ACSL5, ACVRL1, ADCY4, ADGRF5, ADGRL4, AFAP1L1, ALAS2, ALPL, ANGPTL8, ANO2, APOL3, APOLD1, ARHGEF15, ARLN, ATP10A, BAG1, BCL6B, C19orf33, C2CD4B, C5orf58, CASP10, CAV1,
CAVIN2, CBX2, CD248, CD34, CDA, CDC42EP5, CDC45, CDH5, CHMP4A, CKMT2, CLEC14A, CMTM8, COX4I2, COXFA4L2, CRIPTO, CRISPLD2, CXCL11, CYYR1, DEFA1, DLL4, DOCK6, ECSCR, EDN1, EDNRA, EEF2,
EGFL7, ELOVL7, EMCN, ENG, ENSG00000284931, ERG, ERICH4, ESAM, ETS1, FAM110D, FAM167B, FGD5, FGR, FHL3, FHL5, FLI1, FLT1, FLT4, FOXC1, FOXF1, FOXL2, FOXS1, GATA2, GBP4, GGT5,
GIMAP1, GIMAP1-GIMAP5, GIMAP4, GIMAP5, GIMAP6, GIMAP7, GIMAP8, GIPC3, GJA5, GJA9, GNG11, GPR108, GPR146, GPR4, GRAP, GRAPL, HAPLN3, HEG1, HHEX, HIGD1B, HRCT1, HSD17B4, HSPA12B, HYAL2, ICAM2,
ICAM3, IFITM1, IFNAR2, IL15RA, IL18R1, IL32, IRAK3, ITGA1, ITGB1, ITM2A, ITPR3, IZUMO4, JDP2, KANK3, KLF2, KLF4, LCN6, LIMS2, LMO2, LOC114841035, LRRC32, MECOM, MFSD2A, MLKL, MMP25,
MMRN2, MYCT1, MYH9, MYO1C, NHERF2, NKG7, NOP53, NOS3, NOSTRIN, NOTCH3, NPR1, OPTC, OSGIN1, PABPC4L, PAPSS2, PEAR1, PECAM1, PLAT, PMAIP1, PODXL, PPARD, PROM1, PRR9, PRX, PTGDR2,
PTH1R, PTPRB, QDPR, RASIP1, RBMS2, REM1, RERGL, RGS5, RIN2, RNF144B, ROBO4, RRAS, SCYGR4, SH2D2A, SHE, SLC16A1, SLC19A3, SLC1A7, SLC2A1, SLC35A4, SLC38A5, SLC39A8, SLC52A3, SLC6A12, SLC6A6,
SLCO4A1, SMTN, SNX8, SOX17, SOX18, SOX7, SPAAR, SPACA6, SRARP, ST6GALNAC1, STARD8, TAP2, TARP, TBC1D4, TBX2, TCF15, TCN2, TDRD10, TEK, TGFB1I1, TIE1, TINAGL1, TM4SF18, TMEM102, TMEM204,
TMEM92, TNFRSF10A, TNFRSF10C, TNFRSF6B, TNIP1, TNS1, TNS2, TRGC1, TRGC2, TRGJ1, TRGJ2, TRGJP, TRGJP1, TRGJP2, TRGV9, TRIM41, TRIOBP, TWNK, VWF, WNK4, ZNF366
